Compound: SNAP-6201
Species: Homo sapiens
Database: Probes & Drugs

Targets (4):
- ADRA1B (adrenoceptor alpha 1B): biochemical pActivity 6.58
- OPRM1 (opioid receptor mu 1): biochemical pActivity 5.4
- ADRA1A (adrenoceptor alpha 1A): biochemical pActivity 9.7
- ADRA1D (adrenoceptor alpha 1D): biochemical pActivity 6.47
